Organism: Homo sapiens
Source: GenCC gene-disease validity submissions

Genes (2):
- DPP6 (dipeptidyl peptidase like 6): supportive (autosomal dominant, Orphanet) PMID:19285295 PMID:21512816
- SCN5A (sodium voltage-gated channel alpha subunit 5): supportive (autosomal dominant, Orphanet) PMID:10940383

Disease: paroxysmal familial ventricular fibrillation
Identifier: MONDO:0100234
